# Driver genes in GB

Organism: Homo sapiens
Source: IntOGen compendium of mutational cancer drivers

Drivers (16):
- ARID2 (AT-rich interaction domain 2): loss of function, (2% of 88 samples, HARTWIG_WGS_GB_2023)
- ATRX (ATRX chromatin remodeler): loss of function, (7% of 88 samples, HARTWIG_WGS_GB_2023)
- CUX1 (cut like homeobox 1): loss of function, (6% of 88 samples, HARTWIG_WGS_GB_2023)
- EGFR (epidermal growth factor receptor): activating, (26% of 88 samples, HARTWIG_WGS_GB_2023)
- FAT1 (FAT atypical cadherin 1): activating, (5% of 88 samples, HARTWIG_WGS_GB_2023)
- IDH1 (isocitrate dehydrogenase (NADP(+)) 1): activating, (6% of 88 samples, HARTWIG_WGS_GB_2023)
- LRP1B (LDL receptor related protein 1B): activating, (7% of 88 samples, HARTWIG_WGS_GB_2023)
- NF1 (neurofibromin 1): loss of function, (7% of 88 samples, HARTWIG_WGS_GB_2023)
- PDGFRA (platelet derived growth factor receptor alpha): activating, (3% of 88 samples, HARTWIG_WGS_GB_2023)
- PIK3CA (phosphatidylinositol-4,5-bisphosphate 3-kinase catalytic subunit alpha): activating, (14% of 88 samples, HARTWIG_WGS_GB_2023)
- PIK3R1 (phosphoinositide-3-kinase regulatory subunit 1): activating, (7% of 88 samples, HARTWIG_WGS_GB_2023)
- PTEN (phosphatase and tensin homolog): loss of function, (22% of 88 samples, HARTWIG_WGS_GB_2023)
- RB1 (RB transcriptional corepressor 1): loss of function, (6% of 88 samples, HARTWIG_WGS_GB_2023)
- SETD2 (SET domain containing 2, histone lysine methyltransferase): loss of function, (3% of 88 samples, HARTWIG_WGS_GB_2023)
- SMO (smoothened, frizzled class receptor): loss of function, (3% of 88 samples, HARTWIG_WGS_GB_2023)
- TP53 (tumor protein p53): activating, (23% of 88 samples, HARTWIG_WGS_GB_2023)

Parent terms: is a Cancer driver genes, all tumour types
